# TG(22:4(7Z,10Z,13Z,16Z)/22:4(7Z,10Z,13Z,16Z)/22:5(7Z,10Z,13Z,16Z,19Z))

Organism: Homo sapiens
Source: Harmonizome dataset HMDB Metabolites of Enzymes
Set type: metabolite
Association: protein-metabolite associations by manual literature curation
Measurement: association by literature curation

Genes (34):
- APOA1 (apolipoprotein A1)
- APOA4 (apolipoprotein A4)
- APOA5 (apolipoprotein A5)
- APOB (apolipoprotein B)
- APOC3 (apolipoprotein C3)
- APOE (apolipoprotein E)
- CD36 (CD36 molecule (CD36 blood group))
- CEL (carboxyl ester lipase)
- CES1 (carboxylesterase 1)
- CETP (cholesteryl ester transfer protein)
- CPT1A (carnitine palmitoyltransferase 1A)
- CPT1B (carnitine palmitoyltransferase 1B)
- CPT2 (carnitine palmitoyltransferase 2)
- DGAT1 (diacylglycerol O-acyltransferase 1)
- DGAT2 (diacylglycerol O-acyltransferase 2)
- LIPA (lipase A, lysosomal acid type)
- LIPC (lipase C, hepatic type)
- LIPE (lipase E, hormone sensitive type)
- LIPF (lipase F, gastric type)
- LIPG (lipase G, endothelial type)
- LPL (lipoprotein lipase)
- MGLL (monoglyceride lipase)
- MOGAT1 (monoacylglycerol O-acyltransferase 1)
- MOGAT2 (monoacylglycerol O-acyltransferase 2)
- MOGAT3 (monoacylglycerol O-acyltransferase 3)
- MTTP (microsomal triglyceride transfer protein)
- P4HB (prolyl 4-hydroxylase subunit beta)
- PLB1 (phospholipase B1)
- PNLIP (pancreatic lipase)
- PNLIPRP1 (pancreatic lipase related protein 1)
- PNLIPRP2 (pancreatic lipase related protein 2 (gene/pseudogene))
- PNPLA3 (patatin like domain 3, 1-acylglycerol-3-phosphate O-acyltransferase)
- PNPLA4 (patatin like domain 4, phospholipase and triacylglycerol lipase)
- SLC27A1 (solute carrier family 27 member 1)

Link: http://www.hmdb.ca/metabolites/HMDB54835
